Organism: Homo sapiens
Source: Harmonizome dataset GeneSigDB Published Gene Signatures
Set type: PubMedID
Association: gene-PubMedID associations by PubMedID of publication reporting gene signature
Measurement: association by data aggregation

Genes (29):
ACKR3 BMP1 COL1A2 COL3A1 COL9A1 ERBIN FGFR3 FSTL1 HOXA1 HOXD9 IGF1 IGF2 IRX3 IRX5 JDP2 KITLG LTBP2 PAFAH1B2 PBX2 PLAT RBP4 RUNX1T1 TGFB2 TGFBR1 TNFAIP6
TSC22D1 TWIST1 VCAN WNT5A

Gene list: 17170073-TableS1
Study: PMID:17170073
Link: http://genesigdb.org/genesigdb/signaturedetail.jsp?signatureId=17170073-TableS1
